Sphyraena argentea: curated Gene Ontology annotations
Source: UniProt-GOA
Evidence codes: ISS sequence or structural similarity

L-lactate dehydrogenase (NAD+) activity (molecular function, GO:0004459)
- ldha (L-lactate dehydrogenase A chain): enables, ISS
